# PMC9825391-41467 2022 35592 MOESM4 ESM.xlsx-MAF Targeted Seq mutations-Muation Annotation File MAF Used In Figures 1B-E 3A-B Supplementary Figures 2D 2F 2G And 4A MAF

Organism: Homo sapiens
Source: Enrichr library Rummagene transcription factors
Set type: gene sets mined from supplementary tables of open-access papers
Resource: https://rummagene.com/

Genes (492):
ABL1, ABL2, ABRAXAS1, ACVR1, ACVR1B, AKT1, AKT2, AKT3, ALB, ALK, ALOX12B, AMER1, ANKRD11, APC, AR, ARAF, ARID1A, ARID1B, ARID2, ARID5B, ASXL1, ASXL2, ATM, ATR, ATRX,
AURKA, AURKB, AXIN1, AXIN2, AXL, B2M, BACH1, BAP1, BARD1, BBC3, BCL2, BCL2L11, BCL2L2, BCL6, BCOR, BCORL1, BIRC3, BIRC8, BLM, BMPR1A, BORCS8-MEF2B, BRAF, BRCA1, BRCA2, BRD4,
BRIP1, BTK, CALR, CARD11, CASP8, CBFB, CBL, CCND1, CCND2, CCNE1, CCNQ, CD274, CD276, CD79A, CD79B, CDC73, CDH1, CDH20, CDK12, CDK4, CDK6, CDK8, CDKN1B, CDKN2A, CDKN2B,
CDKN2C, CEBPA, CHEK1, CHEK2, CHUK, CIC, COP1, CREBBP, CRKL, CRLF2, CSF1R, CSF3R, CTCF, CTLA4, CTNNA1, CTNNB1, CUL3, CUL4A, CXCR4, CYSLTR2, DAXX, DDR1, DDR2, DICER1, DIS3,
DNAJB1, DNMT1, DNMT3A, DNMT3B, DOT1L, DROSHA, DUSP4, E2F3, EED, EGFL7, EGFR, EIF1AX, EIF1AY, EIF4A2, EIF4E, ELF3, ELOC, EMSY, EP300, EPAS1, EPCAM, EPHA3, EPHA5, EPHA6, EPHA7,
EPHB1, EPHB4, ERBB2, ERBB3, ERBB4, ERCC2, ERCC3, ERCC4, ERCC5, ERF, ERG, ERRFI1, ESR1, ETV1, ETV6, EZH2, FANCA, FANCC, FANCD2, FANCF, FANCG, FANCI, FANCM, FAT1, FAT3,
FBXW7, FGF12, FGF14, FGF19, FGF3, FGF4, FGFR1, FGFR2, FGFR3, FGFR4, FH, FLCN, FLT1, FLT3, FLT4, FOXA1, FOXL2, FOXO1, FOXP1, FRS2, FUBP1, FYN, GABRA6, GALNT12, GATA1,
GATA2, GATA3, GEN1, GID4, GLI1, GNA11, GNAQ, GNAS, GPS2, GREM1, GRIN2A, GRM3, GSK3B, H1-2, H2BC5, H3-3A, H3-5, H3C13, H3C14, H3C15, H3C2, HGF, HNF1A, HOXB13, HRAS,
HSD3B1, HSD3B2, HSP90AA1, HSP90AA4P, ICOSLG, IDH1, IDH2, IFNGR1, IGF1, IGF1R, IGF2, IGF2R, IKBKE, IKZF1, IL10, IL7R, INHA, INHBA, INPP4A, INPP4B, INPPL1, INSR, IRF4, IRS1, IRS2,
JAK1, JAK2, JAK3, JUN, KAT6A, KBTBD4, KDM5A, KDM5C, KDM6A, KDR, KEAP1, KIT, KLF4, KLF5, KLHL6, KMT2A, KMT2B, KMT2C, KMT2D, KRAS, LATS1, LATS2, LMO1, LRP1B, LRP6,
LZTR1, MAGI2, MALT1, MAP2K1, MAP2K2, MAP2K4, MAP3K1, MAP3K13, MAPK1, MAPK3, MAX, MCL1, MDC1, MDM2, MED12, MEF2B, MEN1, MERTK, MET, MGA, MITF, MKNK1, MKNK2, MLH1, MPL,
MRE11, MSH2, MSH3, MSH6, MSI2, MST1R, MTOR, MUTYH, MYCL, MYCLP1, MYCN, MYD88, MYOD1, NBN, NCOA3, NCOR1, NEGR1, NF1, NF2, NFE2L2, NFKBIA, NKX2-1, NKX3-1, NOTCH1, NOTCH2,
NOTCH3, NOTCH4, NPM1, NRAS, NSD1, NSD2, NSD3, NTRK1, NTRK2, NTRK3, NUDT1, NUP93, OBSL1, PAK1, PAK3, PAK5, PALB2, PARP1, PARP2, PARP3, PARP4, PAX5, PBRM1, PDCD1, PDCD1LG2,
PDGFRA, PDGFRB, PDPK1, PDPK2P, PGBD5, PGR, PHLPP2, PHOX2B, PIK3C2B, PIK3C2G, PIK3C3, PIK3CA, PIK3CB, PIK3CD, PIK3CG, PIK3R1, PIK3R2, PIK3R3, PLCG2, PLK2, PMS1, PMS2, PNRC1, POLD1, POLE,
POT1, PPARG, PPM1D, PPP2R1A, PPP6C, PRDM1, PRDM14, PREX2, PRKAR1A, PRKCI, PRKD1, PRKDC, PRKN, PTCH1, PTEN, PTPN11, PTPRD, PTPRS, PTPRT, QKI, RAB35, RAC1, RAD21, RAD50, RAD51,
RAD51B, RAD51C, RAD51D, RAD52, RAD54L, RAF1, RANBP2, RARA, RASA1, RB1, RBM10, RECQL4, REL, RET, RHEB, RHOA, RICTOR, RIT1, RNF43, ROS1, RPA1, RPS6KA4, RPS6KB2, RPTOR, RTEL1,
RUNX1, RUNX1T1, RYBP, SDHA, SDHAF2, SDHB, SDHC, SDHD, SESN3, SETD2, SF3B1, SH2B3, SH2D1A, SHQ1, SLIT2, SMAD2, SMAD3, SMAD4, SMARCA2, SMARCA4, SMARCB1, SMARCD1, SMO, SMYD3, SOCS1,
SOS1, SOX17, SOX2, SOX9, SPEN, SPOP, SPRED1, SPTA1, SRC, SRSF2, STAG2, STAT3, STAT4, STAT5A, STAT5B, STK11, STK40, SUFU, SUZ12, SYK, TAF1, TAF1L, TAP2, TBX3, TCF3,
TCF7L2, TENT5C, TERT, TET1, TET2, TGFBR1, TGFBR2, TMEM127, TMPRSS2, TNFAIP3, TNFRSF14, TNKS2, TOP1, TOP2A, TP53, TP53BP1, TP63, TRAF2, TRAF7, TSC1, TSC2, TSHR, TYRO3, U2AF1, UPF1,
USP8, VEGFA, VHL, VTCN1, WT1, WWTR1, XIAP, XPO1, XRCC2, XRCC3, YAP1, YES1, ZFHX3, ZNF217, ZNRF3, ZRSR2, ZRSR2P1

Study: PMC9825391
